Gene set: beta thalassemia
Species: Homo sapiens
Database: Harmonizome dataset DISEASES Text-mining Gene-Disease Association Evidence Scores
Description: A thalassemia characterized by the reduced or absent synthesis of the beta globin chains of hemoglobin. (Human Disease Ontology, DOID_12241)
Set type: disease
Association: gene-disease associations from automated text-mining of biomedical literature
Measurement: association by text-mining

Genes (148):
- HBG2 (hemoglobin subunit gamma 2)
- HBB (hemoglobin subunit beta)
- HBE1 (hemoglobin subunit epsilon 1)
- HBA1 (hemoglobin subunit alpha 1)
- HBA2 (hemoglobin subunit alpha 2)
- HBD (hemoglobin subunit delta)
- SCN2A (sodium voltage-gated channel alpha subunit 2)
- FTL (ferritin light chain)
- FTH1 (ferritin heavy chain 1)
- AHSP (alpha hemoglobin stabilizing protein)
- TFRC (transferrin receptor)
- BCL11A (BCL11 transcription factor A)
- TF (transferrin)
- SPTB (spectrin beta, erythrocytic)
- HBS1L (HBS1 like translational GTPase)
- KLF1 (KLF transcription factor 1)
- HFE (homeostatic iron regulator)
- HAMP (hepcidin antimicrobial peptide)
- G6PD (glucose-6-phosphate dehydrogenase)
- INTS5 (integrator complex subunit 5)
- HBG1 (hemoglobin subunit gamma 1)
- ITGA2B (integrin subunit alpha 2b)
- SAMHD1 (SAM and HD domain containing deoxynucleoside triphosphate triphosphohydrolase 1)
- OR51B2 (olfactory receptor family 51 subfamily B member 2)
- OR51B6 (olfactory receptor family 51 subfamily B member 6)
- INTU (inturned planar cell polarity protein)
- CD37 (CD37 molecule)
- OPN1MW2 (opsin 1, medium wave sensitive 2)
- GATA1 (GATA binding protein 1)
- EPB41 (erythrocyte membrane protein band 4.1)
- OPN1LW (opsin 1, long wave sensitive)
- IGHA2 (immunoglobulin heavy constant alpha 2 (A2m marker))
- OPN1MW (opsin 1, medium wave sensitive)
- HBZ (hemoglobin subunit zeta)
- F2 (coagulation factor II, thrombin)
- ANK1 (ankyrin 1)
- PKLR (pyruvate kinase L/R)
- CHIT1 (chitinase 1)
- CYGB (cytoglobin)
- ALDH8A1 (aldehyde dehydrogenase 8 family member A1)
- TFR2 (transferrin receptor 2)
- EPO (erythropoietin)
- OR51B5 (olfactory receptor family 51 subfamily B member 5)
- CD6 (CD6 molecule)
- PROS1 (protein S)
- UGT1A1 (UDP glucuronosyltransferase family 1 member A1)
- PKM (pyruvate kinase M1/2)
- LIG1 (DNA ligase 1)
- SLC4A1 (solute carrier family 4 member 1 (Diego blood group))
- PRKG1 (protein kinase cGMP-dependent 1)
- CD34 (CD34 molecule)
- GBA2 (glucosylceramidase beta 2)
- RHCE (Rh blood group CcEe antigens)
- SERPINC1 (serpin family C member 1)
- UGT1A6 (UDP glucuronosyltransferase family 1 member A6)
- MYB (MYB proto-oncogene, transcription factor)
- KLF11 (KLF transcription factor 11)
- HJV (hemojuvelin BMP co-receptor)
- SPTA1 (spectrin alpha, erythrocytic 1)
- EMC10 (ER membrane protein complex subunit 10)
- IGF1 (insulin like growth factor 1)
- LIG4 (DNA ligase 4)
- NPRL3 (NPR3 like, GATOR1 complex subunit)
- SLC6A6 (solute carrier family 6 member 6)
- GPX5 (glutathione peroxidase 5)
- HLA-C (major histocompatibility complex, class I, C)
- GPX4 (glutathione peroxidase 4)
- ALPP (alkaline phosphatase, placental)
- ADO (2-aminoethanethiol dioxygenase)
- GPX1 (glutathione peroxidase 1)
- SOD2 (superoxide dismutase 2)
- ALPG (alkaline phosphatase, germ cell)
- ALPL (alkaline phosphatase, biomineralization associated)
- FOXG1 (forkhead box G1)
- MGAM (maltase-glucoamylase)
- KMT5B (lysine methyltransferase 5B)
- HP (haptoglobin)
- EIF2AK1 (eukaryotic translation initiation factor 2 alpha kinase 1)
- EIF2S1 (eukaryotic translation initiation factor 2 subunit alpha)
- HPR (haptoglobin-related protein)
- BGLAP (bone gamma-carboxyglutamate protein)
- LIG3 (DNA ligase 3)
- SLC50A1 (solute carrier family 50 member 1)
- PIGA (phosphatidylinositol glycan anchor biosynthesis class A)
- ALB (albumin)
- APEH (acylaminoacyl-peptide hydrolase)
- F5 (coagulation factor V)
- TRH (thyrotropin releasing hormone)
- MIPEP (mitochondrial intermediate peptidase)
- RHD (Rh blood group D antigen)
- PGM2 (phosphoglucomutase 2)
- SPO11 (SPO11 initiator of meiotic double strand breaks)
- CAT (catalase)
- PGM1 (phosphoglucomutase 1)
- NT5E (5'-nucleotidase ecto)
- CD27 (CD27 molecule)
- SRSF9 (serine and arginine rich splicing factor 9)
- TMPRSS6 (transmembrane serine protease 6)
- APOB (apolipoprotein B)
- ZFPM1 (zinc finger protein, FOG family member 1)
- IGFBP3 (insulin like growth factor binding protein 3)
- OR52A4P (olfactory receptor family 52 subfamily A member 4 pseudogene)
- FUT4 (fucosyltransferase 4)
- HLA-DPB1 (major histocompatibility complex, class II, DP beta 1)
- GDF15 (growth differentiation factor 15)
- PTH (parathyroid hormone)
- ECI1 (enoyl-CoA delta isomerase 1)
- CD19 (CD19 molecule)
- PDE7B (phosphodiesterase 7B)
- CD93 (CD93 molecule)
- ANXA5 (annexin A5)
- EPOR (erythropoietin receptor)
- GNRH1 (gonadotropin releasing hormone 1)
- CD5 (CD5 molecule)
- B3GAT2 (beta-1,3-glucuronyltransferase 2)
- B2M (beta-2-microglobulin)
- MAPRE2 (microtubule associated protein RP/EB family member 2)
- RETREG1 (reticulophagy regulator 1)
- FLNA (filamin A)
- GGT2P (gamma-glutamyltransferase 2, pseudogene)
- CD36 (CD36 molecule (CD36 blood group))
- SRSF5 (serine and arginine rich splicing factor 5)
- GBA1 (glucosylceramidase beta 1)
- STAC (SH3 and cysteine rich domain)
- IL3 (interleukin 3)
- GSR (glutathione-disulfide reductase)
- PCBP2 (poly(rC) binding protein 2)
- OR51V1 (olfactory receptor family 51 subfamily V member 1)
- OR51A1P (olfactory receptor family 51 subfamily A member 1 pseudogene)
- OR52A5 (olfactory receptor family 52 subfamily A member 5)
- BATF2 (basic leucine zipper ATF-like transcription factor 2)
- F10 (coagulation factor X)
- CSNK2B (casein kinase 2 beta)
- GOT1 (glutamic-oxaloacetic transaminase 1)
- GGT1 (gamma-glutamyltransferase 1)
- TNFRSF11B (TNF receptor superfamily member 11b)
- ICAM1 (intercellular adhesion molecule 1)
- SLC6A15 (solute carrier family 6 member 15)
- F8 (coagulation factor VIII)
- INS (insulin)
- C1QTNF12 (C1q and TNF related 12)
- ANXA7 (annexin A7)
- AK2 (adenylate kinase 2)
- GOT2 (glutamic-oxaloacetic transaminase 2)
- NCBP1 (nuclear cap binding protein subunit 1)
- HLA-A (major histocompatibility complex, class I, A)
- IL1R2 (interleukin 1 receptor type 2)
- KITLG (KIT ligand)
